Regulator: ATF6 (activating transcription factor 6)
Organism: Homo sapiens
Source: RegNetwork

Targets (835):
AANAT, ABHD16A, ABRACL, ACAP3, ACBD4, ADAMTS17, ADAMTS3, ADGRG1, ADK, ADRA1B, ADRA2C, AHCYL2, ALG14, ALKAL2, ALKBH5, ALOX12-AS1, AMER2, AMIGO3, AMOTL2, ANAPC2, ANKRD11, ANKRD13C, ANKS1A, AP1G2, AP4M1,
AP4S1, AQP1, ARF1, ARF4, ARF5, ARFGEF3, ARHGEF10L, ARIH1, ARMCX1, ARMCX2, ARMCX6, ARRB1, ASPHD1, ASPSCR1, ATF6, ATF6B, ATG16L2, ATP2A2, ATP2B1-AS1, ATP5MC1, ATP6V0C, ATP6V1B2, ATRX, ATXN7L1, AUP1,
B4GALNT4, B4GALT2, B4GALT3, BABAM2, BACH1, BAMBI, BCL2L13, BGLAP, BRD2, BTBD18, C19orf25, C1orf21, C1R, C4orf33, C6orf47, C8G, CABP7, CALHM1, CAMK2N1, CAMKV, CAV1, CBARP, CBX4, CCDC149, CCDC47,
CCDC8, CCDC85C, CCND2, CD2BP2, CDC14B, CDH18, CDHR3, CDIP1, CDK2, CDK5R2, CDKL3, CDKL5, CDS2, CDX4, CECR2, CELF6, CENPE, CEP126, CEP295NL, CEP55, CEP57, CFL2, CGGBP1, CHD1, CHMP4B,
CHPF, CHRNA3, CHSY1, CIAO2B, CIAPIN1, CIDECP1, CIRBP-AS1, CITED4, CKAP4, CLASP1, CLASP2, CLCN6, CLDN6, CLSTN3, CLTB, CNNM4, CNOT12, CNR1, CNTROB, COPA, COQ10A, CORO6, COX4I1, COX8A, CPE,
CPSF7, CRABP2, CREB3L3, CREM, CRY1, CSDC2, CSNK1A1, CSNK1G2, CTBP2, CTIF, CUL5, CUL9, CXCR5, CYP11B2, CYRIB, CYSRT1, CYSTM1, DACH1, DCAF6, DDIT3, DDN, DDX1, DDX17, DDX19B, DDX28,
DDX39B, DDX6, DENND3, DLGAP1, DLST, DMRTA2, DNAJB11, DNAJB2, DNAJC25, DNAJC25-GNG10, DNAJC27, DNAJC3, DNAJC7, DNAJC9, DNMBP, DNTTIP1, DPAGT1, DQX1, DUSP1, DUSP23, DYNC2LI1, EBF3, EBNA1BP2, EFR3A, EGFL7,
EGR3, EHD1, EIF3A, EIF5, ELAVL1, ELF1, ELL2, ELMO3, ELOA-AS1, ELOVL5, EMC3, EML1, EML6, EMSY, ENOPH1, ENTPD4, EOGT, EPDR1, EPG5, ERC1, ERF, ERP29, ESR1, ETV2, FAM117B,
FAM131A, FAM167A, FAM217B, FAM47E, FAU, FBXO4, FBXO42, FES, FGF13, FGF9, FILIP1L, FKBP2, FLJ12825, FLNC, FLOT1, FLT1, FMR1, FN1, FOSB, FOXC1, FOXD3, FOXL2, FOXL3-OT1, FOXN1, FOXP2,
FRS3, FTL, FTMT, FTSJ3, GABARAP, GART, GATA3, GATA4, GCC1, GDNF, GET3, GFY, GGNBP2, GINM1, GK, GMPPB, GNB5, GNG4, GOLGB1, GOLPH3, GPBP1, GPM6B, GPR153, GPR158-AS1, GPR20,
GPRC5A, GPT2, GRAMD1A, GRIN2B, GSC, GTF2I, GUK1, H1-10-AS1, HAGH, HCFC1, HCN2, HDLBP, HGSNAT, HHEX, HHIP, HIC1, HID1, HIPK3, HIVEP2, HLA-DQB1, HLA-DQB2, HMX2, HNRNPA2B1, HNRNPA3, HNRNPK,
HNRNPU, HOMER1, HOXB9, HOXD12, HP1BP3, HR, HRCT1, HSD17B14, HSPA5, HSPB8, HTATSF1, HTRA2, HYOU1, IBA57, ICA1, IDH3G, IDI1, IER3, IFT122, IFT140, IFT57, IGF2BP2, IL11, IL23A, ILRUN,
IMP3, INHBE, INSYN1, INSYN2A, INTS7, IPO11, IPO4, IRAG1-AS1, IRX6, ISCU, ISL2, ITFG2, ITM2C, IZUMO1, JAG2, JAK1, JDP2, JMJD8, JOSD1, JUNB, JUND, KAT14, KAT5, KAT7, KATNIP,
KBTBD6, KCNF1, KCNK12, KCNN2, KCTD1, KCTD15, KDELR1, KDELR2, KDM2B, KDM5B, KICS2, KIF17, KLF13, KLF9, KLHDC10, KLHL10, KLHL12, KLHL22, KLHL3, KRTAP5-AS1, KRTCAP2, LARP7, LBX1, LCAT, LDAH,
LDHA, LEKR1, LENG9, LGALS4, LGR5, LHX1, LIG3, LINC00331, LINC00602, LINC00923, LINC01220, LINC03040, LMBRD1, LMO4, LMX1B, LNP1, LOC100128164, LOC100506472, LOC283335, LOC642366, LOC728392, LOX, LPP, LRP3, LRP6,
LRRC40, LRRC59, LRRC73, LRRC8A, LRRC8C-DT, LRRTM2, LSAMP, LTBP4, LY6G6D, LYN, MADD, MAFA, MAFF, MAGI3, MAN1B1, MAP1LC3A, MAP2K1, MAP3K13, MAP3K14-AS1, MAP4K5, MAPK6, MAPK7, MARCHF8, MARK4, MAST1,
MBNL1, MCAM, MDGA2, MED31, METTL26, METTL4, MGA, MIER3, MINAR1, MINDY2, MIR1197, MIR1204, MIR124-2, MIR124-2HG, MIR132, MIR1915, MIR1915HG, MIR192, MIR194-2, MIR202, MIR212, MIR219A1, MIR299, MIR3175, MIR3188,
MIR323A, MIR329-1, MIR329-2, MIR3646, MIR3678, MIR378D2, MIR380, MIR411, MIR4310, MIR4444-1, MIR4498, MIR4646, MIR4687, MIR4692, MIR4733, MIR4738, MIR497HG, MIR603, MIR670, MIR758, MIR770, MIR9-2HG, MKLN1, MLF2, MOCS1,
MOCS3, MOG, MOGS, MON2, MORF4L2, MPZL3, MRPL54, MRRF, MUC1, MXD1, MXI1, MYADM, MYBL2, MYEF2, MYNN, MYRF, NANS, NAV2, NBL1, NCALD, NDEL1, NDUFA10, NDUFA13, NDUFA2, NEDD1,
NEFH, NEK1, NEO1, NEUROD6, NFIL3, NFKB1, NFKBIB, NFKBID, NFYC, NICOL1, NOL4, NOVA1, NPAS4, NPPC, NPTX1, NR0B2, NR2F1, NR3C1, NR4A2, NR4A3, NRIP3, NTN3, NUBPL, NUCB1, NUDT22,
NUDT3, OIT3, OLFM3, OMA1, ONECUT2, OR1L8, OR6X1, OSBP, OSM, OTUB2, OXSR1, PACRGL, PAG1, PAK1, PAMR1, PAQR4, PARD6A, PAX1, PAX6, PAX6-AS1, PCDH7, PCDH9, PCDHAC2, PCYT1A, PCYT2,
PDLIM3, PDX1, PEG3, PER1, PET117, PEX5, PFDN6, PFN3, PGS1, PHACTR3, PHF23, PHPT1, PI4K2B, PINX1, PIP4K2B, PIP5K1B, PITX3, PJA2, PKNOX2, PKP4, PLCB3, PLSCR3, PMEL, PMM1, PNMA3,
PNMA6A, POLE4, PPARD, PPID, PPIG, PPM1K, PPP1R10, PPP1R12C, PPP1R3F, PPP2R5B, PPP4R2, PRDM2, PRELID1, PREP, PREPL, PRKAG1, PRKCE, PROCA1, PRPF40A, PRR14, PRR3, PRRT2, PSD3, PSEN1, PSEN2,
PSMB5, PTOV1-AS1, PTPN14, PTPN2, PTPRM, PYY, QRICH1, RAB11FIP3, RAB21, RAB24, RAB2A, RAB37, RAB7A, RAD51C, RAPGEF3, RARG, RASAL1, RASSF7, RBM14, RBM14-RBM4, RBM4B, RCE1, REEP4, REG3A, RELT,
RFT1, RFTN2, RGL2, RHBDL1, RIC8B, RING1, RIOK1, RLIM, RNF32, RNF39, RNF40, RNF44, RNF7, RORA, RPL36AL, RPLP0P2, RPRD1A, RPS18, RPS27, RPS6KB2, RRAGA, RTN3, RUNDC3A, RUNX1T1, RUSC1,
S100A13, S1PR2, SAFB2, SAMD4B, SARAF, SASH1, SCARNA14, SCG3, SCO2, SCX, SCYL1, SEC23A, SEC24A, SEC24D, SEC61B, SECISBP2, SELENOO, SETD5, SEZ6L2, SFMBT2, SH2D2A, SHANK1, SHC3, SIDT1, SIDT2,
SIK1, SIK2, SIK3, SIRT2, SIX5, SKIL, SKP1, SLC16A2, SLC22A17, SLC25A3, SLC25A46, SLC27A3, SLC30A5, SLC35E1, SLC39A13, SLC39A5, SLC44A4, SLC5A7, SLC7A3, SLC8A3, SLITRK2, SMAD1, SMARCD1, SMIM14, SNAP25,
SNAP25-AS1, SNCAIP, SND1, SNORA28, SNORD66, SNORD84, SNX16, SPAAR, SPACA5, SPACA5B, SPAG7, SPI1, SREBF1, SRF, SRP54, SRPRA, SRSF1, SS18L1, SSBP3, SSTR2, SSTR5, STAMBP, STARD4, STAT3, STIM1,
STON1-GTF2A1L, STUB1, STX5, SULT4A1, SURF2, SWI5, SYN1, SYNE2, SYTL3, TAAR6, TAF2, TAPT1, TBC1D10A, TBC1D23, TBC1D32, TBX20, TBX5, TCEAL7, TCEAL9, TDG, TENM3, TFAP2A-AS1, TGIF2, TGIF2-RAB5IF, TH,
TLE3, TLNRD1, TM9SF2, TM9SF3, TM9SF4, TMEM131L, TMEM147, TMEM151A, TMEM167B, TMEM175, TMEM256, TMEM256-PLSCR3, TMEM270, TMEM86A, TMTC3, TMTC4, TOB1, TOM1, TP53BP1, TPT1-AS1, TRAIP, TRAK1, TRAP1, TRAPPC10, TRIM65,
TRIM66, TRIM8, TRMT2A, TRPC1, TRPC6, TSHZ1, TSPAN31, TSPYL1, TSSK3, TTC3, TTLL5, TUBA4B, TUBGCP2, TUT4, TXNDC11, TXNDC5, TYMP, UAP1, UBA52, UBA6, UBALD1, UBN2, UBQLN1, UCHL5, UCK2,
UCN3, ULK2, UNCX, UNK, USP2, USP25, USP3-AS1, USP8, VAMP3, VCP, VIP, VSTM2A, VWA7, WBP1, WDR26, WDR36, WDR48, WFDC3, WNT10A, WNT11, WNT2, WWTR1-AS1, XBP1, XIAP, XK,
XPO7, YIF1B, YME1L1, YPEL4, YTHDC1, YTHDF1, YWHAH-AS1, YY1, ZAP70, ZBTB16, ZBTB21, ZBTB33, ZBTB7A, ZCWPW1, ZDHHC9, ZFHX3, ZFP36L2, ZFTRAF1, ZFX, ZFY, ZHX2, ZIC4, ZIM2, ZMIZ1, ZNF184,
ZNF367, ZNF438, ZNF503-AS2, ZNF576, ZNF593, ZNF711, ZNF746, ZNHIT2, ZWILCH, ZZEF1
